Organism: Homo sapiens
Source: miEAA, NPInter precursor

microRNAs (1):
hsa-mir-411

microRNA set: NONHSAG055328
